Gene list: Piperonyl Butoxide
Species: Homo sapiens
Database: Harmonizome dataset CTD Gene-Chemical Interactions
Description: A benzodioxole that has formula C19H30O5. (Chemical Entities of Biological Interest Ontology, CHEBI_32687)
Link: http://ctdbase.org/detail.go?type=chem&acc=D010882
Set type: chemical
Association: gene-chemical associations by manual literature curation
Measurement: association by literature curation

Genes (128):
ABR, ACTN3, AP1M1, ARAP1, ARSB, ART1, ATF2, AURKB, BAG4, BAHD1, BCOR, BPIFB4, C1QTNF3, CAMK2A, CAPG, CARS1, CASKIN1, CCDC33, CD37, CDC34, CDC42BPB, CDK1, CDKN1A, CGN, CHAMP1,
CHST12, CLDN15, CMTM6, COL26A1, COMMD3, CYP1A1, CYP1A2, DENND4A, DMRT1, EFNA3, EXOC2, FGF1, FLYWCH1, GALNT2, GSPT1, GSTM4, GSTP1, HPCAL4, HS3ST3A1, HSCB, HTR6, ICAM1, IFNG, IGSF9, IHH,
IL13, IL4, IL6, INCENP, ITGAX, JUN, KCNG4, KCNJ9, KCNQ1, KIF26B, KRT18, KRT73, KRT8, LRRC42, LRRC52, LSP1, LTBP4, MACROD1, MAGED2, MAP1S, MNMIP1, MYBPC3, NAA11, NCAPD3, NHERF1,
NHLH2, NISCH, NMNAT2, NOD1, NR1H2, ORM1, ORM2, PANX2, PAQR6, PASK, PCNA, PCNT, PLA2G5, PLEC, PLEKHO1, PLOD3, POLRMT, POU2F2, POU5F1, PRPF8, PRRC2B, PTPN21, RASAL3, RBMY1A1, RIN3,
RNF123, RTF2, SCAMP4, SCN4A, SEMA3B, SESN1, SLC13A2, SLC24A5, SLC26A9, SLC67A1, SPEN, SSC5D, SSTR4, ST6GALNAC6, TENM2, TH, THADA, TMX1, TNNI2, TRPM4, TULP4, UNC5A, VPS50, WDR6, WDR90,
WNT4, ZBTB2, ZBTB42
